Gene list: MPP10
Species: Saccharomyces cerevisiae
Database: YeastEnrichr library PPI Hubs BioGRID 2018
Set type: interaction partners of the named gene

Genes (88):
- RPS9A (40S ribosomal protein uS4 RPS9A)
- RPS14B (40S ribosomal protein uS11 RPS14B)
- UTP22 (rRNA-processing protein UTP22)
- RPS2 (40S ribosomal protein uS5 RPS2)
- BUD21 (Bud21p)
- BMS1 (GTPase BMS1)
- HSP82 (Hsp90 family chaperone HSP82)
- HDA2 (Hda2p)
- ULP2 (SUMO protease ULP2)
- KRR1 (ribosome biosynthesis protein KRR1)
- RPS6B (40S ribosomal protein eS6 RPS6B)
- NAN1 (Nan1p)
- UTP10 (snoRNA-binding rRNA-processing protein UTP10)
- NOP14 (snoRNA-binding rRNA-processing protein NOP14)
- RPS7B (40S ribosomal protein eS7 RPS7B)
- DBP8 (ATP-dependent RNA helicase DBP8)
- UTP21 (rRNA-processing protein UTP21)
- ECM16 (ATP-dependent RNA helicase ECM16)
- UTP7 (Utp7p)
- CCR4 (CCR4-NOT core exoribonuclease subunit CCR4)
- NOP58 (RNA-processing protein NOP58)
- MRD1 (RNA-binding ribosome biosynthesis protein MRD1)
- NOP15 (rRNA-binding ribosome biosynthesis protein NOP15)
- UTP8 (Utp8p)
- TOM1 (E3 ubiquitin-protein ligase TOM1)
- PWP2 (snoRNA-binding rRNA-processing protein PWP2)
- UTP5 (Utp5p)
- FCF1 (rRNA-processing protein FCF1)
- NMD2 (Nmd2p)
- RPS14A (40S ribosomal protein uS11 RPS14A)
- NPL6 (Npl6p)
- IMP3 (snoRNA-binding rRNA-processing protein IMP3)
- ENP1 (snoRNA-binding rRNA-processing protein ENP1)
- FAF1 (Faf1p)
- ROK1 (RNA-dependent ATPase ROK1)
- BUD23 (18S rRNA (guanine1575-N7)-methyltransferase)
- ENP2 (ribosome biosynthesis protein ENP2)
- CDC3 (septin CDC3)
- DHH1 (DExD/H-box ATP-dependent RNA helicase DHH1)
- UTP4 (small subunit rRNA maturation protein UTP4)
- TYE7 (Tye7p)
- UTP18 (Utp18p)
- UGP1 (UTP glucose-1-phosphate uridylyltransferase)
- UTP6 (snoRNA-binding rRNA-processing protein UTP6)
- BUL2 (ubiquitin-ubiquitin ligase BUL2)
- MLP2 (Mlp2p)
- NOC4 (ribosome biosynthesis protein NOC4)
- HMT1 (protein-arginine omega-N methyltransferase HMT1)
- NIP100 (Nip100p)
- IMP4 (snoRNA-binding rRNA-processing protein IMP4)
- RPS9B (40S ribosomal protein uS4 RPS9B)
- RRP3 (RNA-dependent ATPase RRP3)
- RTT107 (Rtt107p)
- RPS7A (40S ribosomal protein eS7 RPS7A)
- UTP25 (rRNA-binding ribosome biosynthesis protein UTP25)
- RPS6A (40S ribosomal protein eS6 RPS6A)
- RRP5 (Rrp5p)
- SSA1 (Hsp70 family ATPase SSA1)
- SNR17B (ncRNA)
- UTP23 (rRNA-binding ribosome biosynthesis protein UTP23)
- NOP9 (RNA-binding RNA processing protein NOP9)
- UTP15 (snoRNA-binding rRNA-processing protein UTP15)
- STB2 (Stb2p)
- DHR2 (RNA helicase)
- PRP4 (U4/U6-U5 snRNP complex subunit PRP4)
- HCA4 (RNA-dependent ATPase HCA4)
- UTP13 (U3 snoRNA-associated protein UTP13)
- EMG1 (18S rRNA pseudouridine methyltransferase)
- SSB2 (Hsp70 family ATPase SSB2)
- KAR2 (Hsp70 family ATPase KAR2)
- UTP11 (rRNA-processing protein UTP11)
- NOP1 (rRNA methyltransferase NOP1)
- GZF3 (Gzf3p)
- GIS2 (mRNA-binding translational activator GIS2)
- UTP20 (Utp20p)
- MAK21 (RNA-binding ribosome biosynthesis protein MAK21)
- MMS22 (Mms22p)
- ESF2 (RNA-binding ATPase activator ESF2)
- DIP2 (snoRNA-binding rRNA-processing protein DIP2)
- SMY1 (Smy1p)
- CRM1 (exportin CRM1)
- RPC82 (DNA-directed RNA polymerase III subunit C82)
- RRP9 (ribosomal RNA-processing protein RRP9)
- UTP14 (Utp14p)
- SNR17A (ncRNA)
- UTP9 (Utp9p)
- SAS10 (rRNA-processing protein SAS10)
- BFR2 (rRNA-processing protein BFR2)
